HINDBRAIN
Homo sapiens, Enrichr library TISSUES Experimental 2025

Set type: genes or proteins expressed in a tissue or cell type
Resource: https://tissues.jensenlab.org/Search

Genes (1948):
DEFB113, VWA2, ALLC, NTN1, AIDA, NPM1, SH3GL2, CNTD1, ZNF66, ZFP36L1, NNAT, TNFRSF6B, USF2, UBE2K, TRAIP, VPS52, DMAC2L, ZNF507, FHAD1, USP40, SYNPR, PHYHIP, BTG3, SALL1, SIAE,
GGT7, TENT4B, HTR1A, FAT2, ZER1, FGFBP2, RPL35A, OR8B4, KIRREL3, SPECC1L, TPRG1L, OMG, CPT1C, UTS2B, ATP1B2, PTGIR, TMEM145, ZNF695, ABHD14A-ACY1, TOP1MT, OR4K15, H3C7, GPX7, MICAL3, KDM4C,
CMTM2, KRT37, RPL32, ANK2, MAPT, PHC3, PWP1, SLC41A3, WASF3, MYB, KCTD18, RTL4, CYP2W1, CCDC69, OLFM3, SAMD15, EN1, NAIP, GFAP, SOCS2, GET4, CATSPERG, KRI1, CPEB3, PJVK,
HIBADH, SZT2, DIRAS2, H2BC18, UBASH3B, ZNF254, TMEM14C, TSHZ3, DEPDC1B, DEFB125, KRABD3, JAZF1, APOD, THAP3, WNT7B, ATXN2, TMEM52B, WDTC1, CKB, GTF2I, METTL17, RBM4B, RALGAPA1, SPTB, ZNF439,
H2AP, ANKRD30A, CLCN6, IL36R, TLR9, KIN, FRS2, TMEM245, CS, CHMP4C, DNASE1L1, DCTN3, TMEM41B, PRKAA2, HACE1, CEP83, NAA30, PXMP4, CSNK2B, ARRDC3, LRIT3, IFITM2, DPPA2, GTSF1, RAB21,
GPR4, SETDB2, NOP53, SCARF1, MDM2, B4GALT7, NEMF, XKR3, RCBTB2, GPATCH2, FXR1, NEK9, RREB1, TOMM7, H2AC6, CPNE3, ATP5PD, LRTM1, LRCH3, GTF3A, CALB1, ZNF154, ALS2, GOLT1A, FOXN1,
TNIP1, PHF21A, ZDHHC9, BNIPL, CREBRF, SV2A, GSTO1, DLST, ALPK3, IL1RAPL1, ZFP91, KRTCAP2, SUPT20H, GATAD1, DEPDC7, CDC26, NPIPA5, RPL11, FARSA, GAL3ST4, RRP15, EIF1B, LSM10, SPINK6, ZNF613,
ADCY4, EOGT, ITGAM, MAP1LC3A, OR56B4, ARHGAP15, B4GALNT1, PIAS2, MT2A, HOXD11, DSCC1, RPL31, CABP5, ERH, PPP3CA, ZNF841, RNF17, GLT6D1, TSPAN3, MGAT4A, NUDC, PROX1, SIX2, CCDC15, RAB11FIP2,
GTF2E1, PVRIG, YPEL3, CFC1, TRAPPC13, FBLN7, IL18RAP, OAS2, TIAM1, RNF20, CHMP2A, CHI3L2, MT1A, VSTM5, TRABD, RPL23A, PPT1, EHMT2, CASP1, UBL4B, ABI2, GPR12, FAM9A, DCST1, ATP8B1,
HRH3, GJC3, NDUFV1, CKMT1A, SNAPC3, NLRP7, CRLF3, CALM3, MORF4L2, NPIPA8, PTN, PLEKHO1, PRICKLE3, CES5A, HFE, MORC2, FAM186A, TP53INP2, COX7A2L, CPNE1, PLPP4, FLT3, CECR2, ARRB1, EHD3,
KIF5C, NUDT19, TARDBP, ASH1L, NACA, POTEG, ZNF652, NELFCD, NECAP2, PRKDC, GHDC, SPAST, ZBTB46, CDK13, RUFY2, MX1, EPHX4, LCT, URI1, SESN2, PANX2, COG2, DOP1A, NKPD1, F5,
MTBP, SLC25A25, HSPA1A, GAP43, TTLL2, CENPF, SKP1, NPTX1, ZNF570, PCBP3, ABCA9, RTN4, HOXA9, DDR1, ZIC5, PCIF1, ARL11, TM6SF1, HEXIM2, MPZL3, GAPT, PTF1A, BAHCC1, STARD6, EPHX3,
SPRYD7, VTA1, RCOR3, RPP25, RLIM, BIRC7, AGAP2, GABBR1, MSMP, ANKRD33B, CPLX2, COX5A, MDM4, GLIS2, FGF19, NLRP5, NDUFA12, WASF1, ARRB2, CCDC159, QSER1, SLX4IP, ATP2A2, AMTN, LHX9,
ATXN10, DOC2B, CEP72, STMN3, CDK8, MTCH1, FRMD4B, ZC3H18, ZNF81, FAM117A, CDH18, RCAN3, ZFAND2A, SCRG1, ADPRS, OR1K1, ZNF487, ANKH, SIRT2, HAND1, LRRC74A, TAGLN3, DRC8, KAT7, EEF1E1,
OR2T1, RBM46, TSHZ1, USP18, AIMP2, PFN3, ENTPD8, RPS21, ABHD12, RUNX1T1, SRRM3, GARNL3, SRRM4, GABARAPL2, IRAK1BP1, SCN7A, CPSF6, RPS18, QKI, FAM78B, CACNB4, LKAAEAR1, SIX6, RPS7, ZSWIM7,
PRR15L, TAOK2, CUTA, ZNF70, LIMD2, ZNF195, AHCYL1, PTPRH, NONO, NR1D1, ARMH4, SNX18, TSACC, COMMD6, H3C13, FAM13A, POLR2E, GLI2, CALM2, PEG3, NHS, NGDN, KIF15, TLCD3B, EPHB2,
ADIG, SLC35F4, KCNE3, CHN1, NUMB, OSMR, MAML2, ZYG11B, CNOT3, MLLT10, MRPS21, ALMS1, SRPX2, GABPB1, CD63, HOXA6, TNFRSF11A, SPATA32, SLC35A4, RAN, ZNF638, TUSC3, SNCG, NRN1, CELSR3,
TSPAN18, P4HTM, NHLRC2, HSPA4L, RPL6, MTX3, TPT1, IDI1, RNF148, RBM43, NFAT5, DENND5A, EIF1, CWC22, KMT2D, CENPU, GLOD5, PUS1, HACD3, TXNDC8, PPP1R26, KRT80, ANXA2R, PCID2, SOD1,
CCKAR, EPSTI1, CSTF1, NQO1, H1-3, MYPOP, ANKRD13B, FOXD3, ZNF470, FXYD2, ACTL6A, EEF1AKMT3, CDR2L, MRFAP1, PCP4, DNAJC16, CLDN20, PIAS4, PRRT2, KCTD20, IL18R1, PMS2, DLEC1, CDKN1B, ATP7A,
OR5L1, NTRK1, ANKRD12, PILRA, PEX19, CLEC4E, EPHA6, YWHAZ, ADAMTS2, PIDD1, SCARF2, SLITRK5, BLM, SLC22A24, SCN8A, OR4C3, BPNT2, HLX, NOBOX, AQR, APLP2, WFDC9, HLA-C, CRELD1, RARG,
PLCB4, ACAD9, RNF125, FYTTD1, MTCL3, FCRL4, GORAB, SPATA25, DAZAP2, IP6K2, NLGN2, HASPIN, AP3M1, PLA2G2A, CAMK4, YKT6, UTP11, ZNF623, TBX5, SLC22A3, TUFM, ETV1, RRAGB, ZNF614, PCTP,
PDZK1IP1, ANO2, LRRC37B, KLB, ATP5PF, ZFHX4, SSMEM1, WDR25, UTS2, CAMTA2, RBM45, NPAT, CDC25C, CNNM3, OR2K2, MARCKS, ADGRG4, RPL10A, HNRNPA1, LCAT, KIF3A, SETD1A, MSX1, QDPR, ATL1,
SBF1, MAPK4, PFKM, MAP1B, NMNAT2, DSTN, SERTAD2, IQCF5, HTRA1, ZNF593, CTSV, ZFAND5, RTP2, EPDR1, SAT2, CAMK2N1, COLEC10, GMFG, GAS7, IFNB1, AGPAT1, RPS5, KRTAP20-4, PPIA, NDUFS5,
TNFRSF1A, ARAP1, RALGAPB, ZBTB18, TLE5, ZNF567, VEZT, PLEKHB1, LRRC31, ANGPTL3, YWHAH, ENSA, NLGN3, LIAS, ENHO, ZNF250, TMPRSS11B, TMEM94, EFR3B, SLC25A46, HOXA7, NPTN, RASGRP1, TCEAL4, TPM2,
NAXE, CDKN2C, SELENOW, PCCB, ARMCX5-GPRASP2, KHDC3L, ADAM11, ALDH5A1, FAM167B, PSD3, CTDSPL2, TESC, GPR139, SLC44A2, EFNA2, HSH2D, EPN2, PRR36, TIMM29, ATP5MK, KCNA1, NSUN5, TMCO1, RNF217, CHRD,
EIF5B, FAM241A, MAP3K8, SLC6A1, BOLL, TAF9B, ARHGEF10, CLOCK, JMJD7, GTF2A1, SLC39A14, PHF2, NNT, MAP4K3, TECPR2, NELFE, HLA-B, FBXO44, PTMS, AP5Z1, TRAPPC1, PMP22, CPSF4L, CAND1, PRAG1,
ACVRL1, SDSL, MYEOV, ZNF682, TMEM266, RPL37, SAP130, KLHL11, RGS4, PPDPF, ALDH2, UCHL5, HPSE, ZFYVE21, SYNCRIP, SYS1, ACOT4, IKZF5, TAX1BP1, PTMA, FHL5, COQ8A, STMN2, SYT7, PCNX1,
UBA3, AP2M1, SWI5, SAXO4, USP12, ZBED11, PRMT8, SEC24B, PNMA1, ZNF346, RHOD, ARPP19, LEO1, SNN, RPL30, NSG2, RNASE11, CPNE6, KRTAP3-3, SERINC2, TMEM127, ANKS1B, CD300LF, SYT5, MT3,
NRGN, TSC22D1, CEP97, OR6B3, EFNA4, NARS1, PNRC2, ZSCAN9, SENP7, SAMSN1, IL12RB2, TMEM169, FTL, RBFOX1, CCDC92, DERL1, ZNF474, SMN2, ATP5PO, KANK4, EGF, PADI3, ZNF177, NDUFS2, ZNF71,
TRAPPC10, NPM3, EPB41L1, OR6B2, RPS3A, MRAP, ATP5MC3, SSBP3, NEURL2, NPS, DIPK2B, RPRD1A, GYS1, KCTD8, GLYR1, ADAMTS12, CLEC2L, HROB, CDC42BPB, EPHB1, MDFIC, ADGRG7, SH2D7, FBXO2, CNTNAP1,
ABCG8, TRIM73, TMEM59, METTL21C, NOXO1, PIF1, FSD2, NFAM1, PANK3, NDUFB4, RPL13A, MKKS, EXOC6, RPS25, LPIN2, KIRREL1, PODNL1, ELFN2, RPL22, TNRC6C, ABHD2, ARHGAP26, NKIRAS1, EYA2, CCDC198,
MDP1, ARID1B, OAZ1, LMF1, KCNAB3, MRPL52, SLC25A24, RPL28, AMY2B, ECD, RPS4X, BEND4, CD300LG, GABARAP, ATP2B3, OTOP1, ABRA, XRCC4, NCS1, WASHC5, NAPG, ZBTB49, IFI6, AGO1, PTHLH,
APOLD1, ZNF544, CCDC50, APOBEC3A_B, LRRC75B, CCNK, RANBP10, GON4L, SSTR2, GRAPL, ST6GALNAC6, EIF4E1B, PNPLA2, FBXO33, SRP9, TCP10L, UBR2, DEFB110, VKORC1L1, HSPA1B, MXD1, MED6, ARIH1, GRIA4, THRAP3,
GGNBP2, PPA1, RPS16, PRRC2A, TATDN3, MICALL1, EPS15L1, EIF4A2, EIF4E3, RPS15, FOXC1, NHEJ1, ZNF610, CALHM2, SEMG1, SMAD5, MED13L, MRGPRD, SF3A2, TMC5, NCKAP5, KCNK9, KLHDC8B, GP6, NUDT6,
ZNF860, DCC, BRD7, TNS4, GNAZ, STARD8, ARHGAP39, ECT2L, PHACTR3, HAUS7, TUBE1, TRIM67, ATP5F1A, PFKP, SNAP91, TFAP2C, MYEF2, MAP9, ZNF233, FAM220A, PCDH18, AVEN, LRRC55, CLN3, EXOSC10,
DENND4A, U2AF1L4, GAR1, ZIC1, RBMX, SIMC1, CBLL1, PIGL, NUDT18, NTHL1, SERPINE2, ZNF382, COXFA4, CLEC10A, CD93, RPL27A, AXIN1, GDF5, CRHR1, CLEC2D, SPIC, CCAR2, NUP98, SLC71A1, ZNF664,
TPP2, PCMTD1, ATP6V0E2, PROKR2, RNASEH2C, POU6F1, LRRC61, RTP4, STAM, DGCR8, YTHDC2, GARIN1B, RRN3, KTI12, ULBP2, CYP39A1, STAU2, SMPDL3A, NLRP2B, MTA1, TMED4, PAQR8, CYP7B1, HSP90AB1, GRHL2,
EML6, NOP16, TLL1, LCE3D, PTPRS, PEA15, TMPRSS3, EIF3CL, TEX12, EME1, SYT6, LPGAT1, BTBD18, CNKSR1, TANC2, BRCA2, B4GAT1, VAV1, ZFYVE26, PIGS, UBQLN4, SFT2D3, TMEM178A, B4GALT6, DYNLRB2,
SERF2, SNX15, TET1, FUS, DPY19L3, TBX2, UQCRFS1, AMER2, IZUMO3, TTR, MS4A6A, CPNE8, BORA, PLCXD3, NR5A2, TTC7B, SRSF9, DCAF13, CST3, GRIN2A, SMARCA4, PURB, RAB22A, RMND5B, SLC27A6,
SOWAHC, PLRG1, TACR3, RNF14, VPS35L, SLX1B, ADCYAP1R1, CRIP2, ARGLU1, PXK, MTA2, RPS3, PSME3, FRRS1L, LRRC15, VN1R2, PLSCR5, NOSTRIN, IL36B, KIF1A, ZNF90, ADAMTSL5, ZNF800, CIART, A4GALT,
MPHOSPH8, ETNK2, ZNF683, KCNMB4, SHROOM4, SLC12A2, FLOT1, ADAR, HEMK2, CIRBP, ATP6V1F, ASTL, SLC35E3, MTPN, NAV2, CLSTN2, INTS5, MAZ, AK3, GBA1, SEC62, RTP5, AADACL4, CLIP4, ADH6,
KCNT1, NEFM, VSNL1, EMID1, TRIM52, LRRC45, PREPL, PIAS1, SIAH1, MPZ, KLHL25, ASB4, DRD1, UPF1, PLA2G10, TAAR5, ANKRD61, BRICD5, RPS23, SEC11C, SMCR8, ANKRD6, ZHX3, CDX4, SMG1,
GFRA3, EFNA1, SLC12A5, IRS4, YPEL4, TMEM182, CACNA1A, HEPACAM2, TMEM205, SHISAL1, GLIS1, NDUFB11, RPS8, TNIP3, CRTC1, MKRN3, KIF2A, NR4A1, POGZ, NCBP2L, SNAI1, AREL1, CFAP92, SLC20A2, PLEKHD1,
GPC4, GFI1, HAPLN4, ZNF598, FAM180B, ZKSCAN8, NEUROG2, ZNF91, ATP6V1G2, RPL37A, PCBD1, CHD7, BSX, POTEH, PCDHB13, TMSB4X, AMIGO3, HS3ST5, NFX1, RPL19, GOT1L1, FOXC2, SLC35B2, DIO2, ARSD,
WBP2, FANCE, PLEKHA2, SEZ6L2, BUB1B, EP400, SPAG5, UCHL1, DNAI7, FGD6, TBL3, H2AC14, BACH2, GNG3, SLC51B, TOX3, ZNF28, NAB1, APOBEC3D, OTP, SLC39A5, CSRNP3, HAL, DISP2, NEDD8,
KLHDC9, TMSB10, ZNF420, GUCA1B, OLA1, HS2ST1, GOLGA4, IFT88, FNDC1, H1-4, CD99, DYNLT2B, ZNF783, GMPPB, KIAA0586, MFSD6, IL21R, FAM111A, BMP3, NAP1L2, UQCRQ, SLC35A5, DQX1, NME2, IFIT3,
TAFA2, CDT1, RTN1, CREB1, AFAP1L1, SCARB2, RAMAC, RAB3IP, INTU, CCDC88C, DMXL2, PCDHB7, MAGED1, TNFSF18, ARHGAP36, H2AC11, IL16, MDC1, GHITM, UBA7, WDR82, KSR1, AP4S1, FRAT1, GPRIN2,
YPEL2, FGF17, EIF4H, ZNF80, PLAC9, HNRNPA2B1, GGA3, LRRC30, BACE2, PLCB3, EFNA5, HECW1, GJD4, PIP4P2, CALML3, MTFR1, GGACT, CCDC42, HOXC8, GSK3B, NPIPA9, NFIX, SENP1, ZNF337, METTL8,
KASH5, SPX, DYNC1LI2, HSF5, TMEM120B, SVIL, IDH3G, UQCR10, HYCC2, RBM19, TMC7, TOMM20, GPR75, BRF2, ZNF573, HPCA, DHX58, NPIPA2, FARS2, WRN, CAMK1G, RPS6KA5, GPM6A, FXYD7, CNOT11,
MAB21L3, LOC100288966, AIM2, PSG11, ZSCAN16, CARD10, ARHGEF28, LGSN, TIA1, RPL27, NAPB, ZNF512, CRH, ZNF85, ADAM29, TRIO, BICDL2, LRRC9, USP46, KCNQ3, COX4I1, NUCKS1, PMFBP1, ARL16, SPRTN,
VPS13D, NEUROG3, CDC25A, KMT2E, PLCE1, FREM3, RPL3, TIMM50, SERINC4, PHF5A, CALML6, MLF2, SMARCD2, SHISA6, ATP10D, SHPRH, TPD52L3, CYTIP, CIAO1, PEAK1, AAAS, NCOA5, ZNF280D, UCN3, CDC42EP3,
H2AC19, OPTC, TP53I13, ZNF445, NDUFA3, EXOC1, ANKRD36, GPC6, FBXW2, DDX23, STXBP5L, NPSR1, BRDT, DHRS13, FAM9B, CDCA7, OR6P1, STX1B, CUEDC1, FAM47E-STBD1, ATP1A3, ATN1, H2BC5, TMEM132A, HDGFL2,
LRCH1, RNASEK, PKD1, POU4F3, LRRC4, ZIK1, HOXC10, NIP7, LIN28A, RRAGA, GNAI3, HCRT, SCFD2, MTMR7, KIAA1549, GNB2, ZBED2, RBFOX2, CD81, DDAH1, SH2D3A, STXBP1, MOB1B, FES, SUPT3H,
ACO2, SKOR1, ESR2, M1AP, HGSNAT, ADAM9, CDK5R1, PHF11, FANCB, MEOX1, SET, DHTKD1, GPR21, H2AC1, TLCD3A, H3-4, TMT1A, GPR83, IGSF22, COX6B1, PLXDC2, PCBP2, TRIM56, AGPAT4, FMO4,
H3-5, CCDC124, RPAP1, MRPL46, ATP1B1, XKR7, GTPBP3, ATP5F1D, PRDX2, IGDCC4, NGRN, TRMT112, TMEM233, GUCY2C, SSNA1, AKAP5, IGF2BP3, HDDC3, U2SURP, ADGRF4, MAP3K21, ELP5, FRMPD1, ADM2, USP21,
NBPF3, PAX4, SEC23A, RND2, CEP170B, BEND6, PTCD3, PPFIA4, PRKCG, OGFOD1, CELF1, TP53AIP1, SLCO1B1, PCGF2, SNURF, NEK4, AGBL2, ZSCAN2, UQCRC1, ZC3HAV1, TOM1L2, CD79B, KCNJ3, FGF14, TMIGD1,
TRPM3, PSENEN, FBXO3, FAM107A, DENND2C, SDK2, ITGA1, PLGLB1, MYO18B, CCSAP, CSRP1, ARHGAP12, PPP1R15B, MAB21L2, TRMT6, EPB41, TMEM61, AP1G1, SARAF, ATAD3A, DBNDD2, LRRK1, ANKRD36C, RPS11, KRT86,
CAPN6, TMPPE, CASP7, PABPC1L2A, C1GALT1C1, SUGP1, B3GNT9, RFESD, SHH, MC5R, TRIM35, MYL12B, ARHGAP23, ISCA2, PPARGC1B, GPR63, KCNQ5, ZDHHC22, FMNL2, RPL23, RAB43, ATP5MC1, RPL10L, SULT1A4, HBA2,
CDC37, ATRIP, ENO1, RPP21, CA13, RIPPLY3, PXDNL, KLHL29, SHF, CST9, ZXDC, TESK1, SDR42E1, DIPK1C, HMGCR, SLC25A31, ATP6AP1, SLC25A37, H1-2, LRFN2, ARIH2, RSPH9, SCAND3, OR2D3, DBNL,
RNF133, SLC3A1, RING1, NDRG4, SERPINE1, NDUFA1, DRC7, TCAF1, GABRG2, POLG2, TCHP, OCIAD1, HMGB1, INPP5K, MSRB3, CELF5, TBX19, SPOCK2, PRRG4, TMEM35B, CES1, ZBTB39, ARV1, EDF1, RPL7,
KCNK1, MBD5, FAM234A, BLCAP, BDP1, RHPN1, TGM6, LRAT, ENTREP1, IFFO2, RPL36, ZNF777, FNDC11, NICN1, BMAL2, ABCA3, ING4, DPYSL2, ZNF219, BARHL2, RPS13, MAGEA11, CNPY1, PDZRN4, LCE3E,
PEBP4, EFCAB10, ABAT, LYRM7, MLLT1, DYNLL1, ZKSCAN1, SLC22A25, RAB6A, ENDOG, OR51G1, KRTAP2-2, PARM1, GMDS, CLEC3A, DNAAF3, PLB1, TIMM22, SP9, SLC33A2, BRSK2, CALHM6, TNFSF10, POLA2, BLOC1S4,
RPS27, MOBP, MAP3K5, F2R, EMC4, ZNF592, APP, MT1H, RBM44, AGBL4, PHOSPHO2, LOC107987479, ATP6V0C, LINS1, TMEM67, DROSHA, ULK1, FCRL3, SNX30, PCP2, RALGAPA2, CHODL, NLRP2, CCDC175, CCDC51,
GINS4, ZDHHC23, EXOSC6, SCN1B, SCCPDH, DACH2, ENTPD2, GALNT8, CCNYL1, ZNF773, SIM2, POTEB3, ZNF224, CTR9, ZNF226, SEC24D, DDX39B, COA3, EPC1, PVALB, LMAN2, UNC79, CANX, TAF1L, RPL29,
KRTAP23-1, ZBTB10, RPL12, SPTSSB, PAX6, H1-1, PTPN22, FAM133A, FKBP1C, PDK4, EIF5A2, ZBTB26, DENND1A, KCNJ2, OR11H4, CIP2A, HLA-G, PCBP1, DNASE1L3, PSMB7, PCDHB3, CNNM2, SDC2, OR10Q1, TAS1R1,
DNM3, TRIM2, COX18, CNBP, MMRN2, PODN, ARHGEF33, XK, SRP14, ZAR1L, ZNF780B, TCEA3, ZDHHC21, USP3, CORO1C, ALG9, CCDC40, ZNF222, RTN3, PDS5B, SYCP2L, NUDT2, HOXB9, HNRNPK, ATP8B2,
RBM28, CBLN1, HOXA4, OTUD6A, PRR3, RNF152, PGLYRP3, PSPC1, NISCH, LRRC73, SLC1A6, SKI, H3-3B, GZF1, CACNG5, EMSY, ZZEF1, ARPP21, ARF3, SYT9, SVOP, PLXNA3, NPY4R2, UBALD2, CLEC18A,
PCNX3, BICC1, HSPA5, YPEL5, KDM1A, APMAP, KRTAP8-1, BMPR2, MEP1A, ZDHHC16, ZNF106, CPE, SLC25A5, CENPI, NUP214, RPL5, SLC35E2B, SNX22, LPIN1, ILF2, SLAIN1, VSX2, FAM219B, VASP, NOC2L,
CT83, GPR150, KLHL24, ZNF709, PHF12, DPF2, HOXC5, MARCHF10, GAN, NREP, ROMO1, ITM2B, GPRC5A, GOLIM4, SOCS6, SCAF8, PTCHD4, CCIN, MAFG, LRRC43, UBE2U, NKX3-1, PLCG2, RNF113A, MYO1H,
DUSP9, AP2A1, AUNIP, ZRSR2, UBL3, MYO5A, DNM1L, ADGRG3, RPL39, BARHL1, RPSA, MAD2L1, ATP5ME, RFNG, FRMD8, SEMA3E, SF1, ADA, SLC25A6, PPFIA2, LNPEP, CEACAM1, PECR, KMT2C, LCOR,
OR52D1, H2AC7, RNF214, SLC25A18, COX7A2, LRRC46, TCEAL6, MTX1, GARS1, TRPC1, ATG2B, PPP1R12A, CKMT1B, GBX2, SLC6A8, POGLUT2, SGCB, SFXN1, CDK9, P4HA3, HNRNPLL, LACTB2, FEM1B, POFUT4, ABCG5,
CCDC141, QRICH2, SSTR3, TGM5, RNF128, RBCK1, NEUROD1, PCDHB5, MPV17L, VEGFD, ACTR10, ZMIZ1, EDA, MCRS1, TTC38, MELK, NDUFA6, TAC3, SPDYE3, GLIPR1L2, MORC3, SEPTIN3, MCTP2, SRBD1, KLHL14,
ERP29, ZNF26, ICA1L, NDUFC1, TMC3, VAPA, RAB12, EXOSC2, GPR161, THAP12, ZDHHC20, ADAD1, RAET1E, INPP5F, DNAJB5, NUFIP2, LARP4B, CBLL2, PTGR3, TRIM14, WNT3A, TSPAN9, RASGRF2, TROAP, ANKS6,
GPR31, TBX3, HNRNPH2, ATF7IP, ATG4B, RPS9, OR8S1, DNAJC13, MRPL34, CIPC, SMC5, EFCAB3, CACNG7, AP2A2, CRTC2, LSMEM1, APLP1, CLTC, ZNF441, CFAP61, RHOB, RSF1, PARPBP, GABRB2, POTEC,
DCTN2, THSD4, TMPRSS11F, SLC25A27, NDUFAB1, NOP58, NAALAD2, SGMS2, VAMP2, CPNE5, PRSS53, TMEM242, UMAD1, RASAL2, TRAP1, PRDM5, ENC1, TNFRSF25, CLCN4, GBGT1, SENP8, ATG101, RBFOX3, SOWAHB, ATP1A4,
HARS1, RHOBTB1, ZNF461, FGL2, HMG20A, EMCN, EME2, HEY2, LRRC8C, NEK11, AGL, SCG5, PIK3R2, CNTF, RNF169, JKAMP, HPCAL1, ATF7, MED14, MXD4, ATP6AP2, CEP120, PCSK4, CENPP, PROX2,
ARAF, CALHM3, NUP210L, TCAIM, ITGA7, RPL26, DYNLL2, ERN1, HSD17B1, SMG7, ROBO3, PSRC1, CEP152, ZNF385D, JPH4, GARIN5B, UNC5B, EFCAB6, SLC35F6, LGALSL, HEATR9, MOSPD1, PITX3, DTWD2, CDC14A,
DNA2, RNF11, AGBL1, NMBR, KLF13, RIOK2, PCYT2, LHX1, GATA4, DRD5, RAD54L2, TULP3, SLFN12, VLDLR, SNORC, KCNIP3, FSIP2, HDGF, SCD, TIAL1, AKT2, SCOC, NUP85
